Gene set: Epilepsy partial familial
Species: Homo sapiens
Database: Enrichr library Rare Diseases AutoRIF ARCHS4 Predictions
Set type: genes associated with a disease
Resource: https://amp.pharm.mssm.edu/geneshot/

Genes (200):
CAMK2N1, ARNT2, KIF3C, SPTAN1, RAP1GAP, ABCA2, PHF24, STXBP1, DLG4, GDI1, RASGRF1, LMTK3, FAM163B, B3GAT1, MAPK8IP1, SLC1A2, YWHAG, ABR, CAMK2B, SLC6A7, FBXL16, GRIN2A, SLC12A5, RUNDC3A, APLP1,
MAP1A, KCNC2, STX1B, ZNF365, ATP2B3, SLC22A17, TSPAN7, CDK5R2, IDS, MCF2L, PSD, BRSK1, CALM1, HPCA, ATP2B2, ATP6V0A1, PAQR6, NDFIP1, GRIN1, DNM3, TMEM130, PREPL, DIRAS2, HAPLN4, KCNC1,
CAMK2A, CLSTN3, PRRT2, SEPTIN3, SEPTIN4, TMOD2, DOCK3, SLC17A7, NDRG2, NAPB, THRA, CEND1, PACSIN1, CAMKK2, ASPNAT, BSN, NDRG4, PTPN5, RP5-1187M17.10, FAIM2, SCN2B, AK5, CHN1, CPLX1, CLIP3,
PLEKHB1, SCN2A, CASKIN1, PPFIA3, JPH4, GALNT17, YWHAH, UNC5A, DLG2, TMEM151B, RAB6B, SLC8A2, KCNT1, NRGN, GABRD, DNAJC6, SNAP91, ATP1B2, ANK2, KIAA0513, TEF, TMEM151A, OLFM1, CCK, FAM131B,
SRCIN1, SNCB, SNAP25, DNAJB2, DIRAS1, CPLX2, PHYHIP, PPFIA4, GPRC5B, SV2A, PCDHGC5, KCNJ9, ATP1A3, TOLLIP, ENO2, KIF1B, MAPT, NPTXR, ADGRB2, SCAMP5, MTURN, PPP2R2C, STMN3, MAP3K10, TMEM59L,
GAS7, SLC6A17, CHD5, TPPP, MAPK8IP2, KIF5A, GABBR1, KCNS1, RIMS3, RBFOX1, RAPGEF4, SV2B, KCNQ2, LGI3, CHRM1, SYT11, GNAO1, HPCAL4, NYAP1, RPH3A, JPH3, NCS1, SULT4A1, CADM3, KIF1A,
NGEF, PEX5L, SYP, CADM2, KCNA2, VAMP2, APBA1, KCNH3, PIANP, NRXN2, VSNL1, SCD5, GABRA1, LYNX1, NCDN, SPTBN4, PNMA8B, EPB41L1, PDZD4, CALM3, HCN2, CPNE6, CNTNAP1, UNC13A, ADCY1,
RAB3A, SNPH, KCNJ4, ADAM11, MAPRE3, SYN2, IQSEC3, TUBB4A, SLC6A1, SYN1, CA11, SYNGR1, SCN1B, AGAP2, CABP1, STX1A, ATP9A, SYT1, DLGAP1, DNM1, APBB1, KNDC1, NFASC, SEPTIN5, PRKAR1B
